# a10

Organism: Homo sapiens
Source: Harmonizome dataset GeneRIF Biological Term Annotations
Set type: biological term
Association: gene-biological term associations from literature-supported statements describing functions of genes
Measurement: association by literature curation

Genes (11):
- TGFBR2 (transforming growth factor beta receptor 2)
- BAX (BCL2 associated X, apoptosis regulator)
- APP (amyloid beta precursor protein)
- TTPA (alpha tocopherol transfer protein)
- EDNRA (endothelin receptor type A)
- S100A10 (S100 calcium binding protein A10)
- CASP1 (caspase 1)
- HOXA11 (homeobox A11)
- EPHA10 (EPH receptor A10)
- ANXA10 (annexin A10)
- HOXA10 (homeobox A10)
